Organism: Rattus norvegicus
Source: Alliance of Genome Resources disease annotations
Evidence codes: IEA electronic annotation

Associated genes (4):
- Alox5 (arachidonate 5-lipoxygenase): implicated via orthology, IEA based on ALOX5 (Hsa)
- Ccl5 (C-C motif chemokine ligand 5): marker via orthology, IEA based on CCL5 (Hsa)
- Ltc4s (leukotriene C4 synthase): implicated via orthology, IEA based on LTC4S (Hsa)
- Tacr1 (tachykinin receptor 1): implicated via orthology, IEA based on TACR1 (Hsa)

Disease: exercise-induced bronchoconstriction
An intrinsic asthma that is characterized by narrowing of the airways during or shortly after exercise.
Identifier: DOID:0080821
Synonyms: Exercise-Induced Asthma; exercise-induced asthmas; Exercise Induced Bronchospasm; exercise-induced bronchospasms
Parent terms: is a intrinsic asthma
